# pheochromocytoma

Organism: Danio rerio
Source: Alliance of Genome Resources disease annotations
Evidence codes: IEA electronic annotation

An endocrine organ benign neoplasm that arises within the adrenal medulla, releasing epinephrines and norepinephrines hormones that cause either episodic or persistent high blood pressure.

Associated genes (11):
- ret (ret proto-oncogene receptor tyrosine kinase): implicated via orthology, IEA based on RET (Hsa), Ret (Mmu)
- chga (chromogranin A): marker via orthology, IEA based on CHGA (Hsa)
- sdha (succinate dehydrogenase complex, subunit A, flavoprotein (Fp)): implicated via orthology, IEA based on SDH1 (Sce)
- sdhaf3 (succinate dehydrogenase complex assembly factor 3): implicated via orthology, IEA based on SDH7 (Sce)
- hsd17b10 (hydroxysteroid 17-beta dehydrogenase 10): implicated via orthology, IEA based on HSD17B10 (Hsa)
- l1camb (L1 cell adhesion molecule, paralog b): marker via orthology, IEA based on L1CAM (Hsa)
- l1cama (L1 cell adhesion molecule, paralog a): marker via orthology, IEA based on L1CAM (Hsa)
- sdhb (succinate dehydrogenase complex, subunit B, iron sulfur (Ip)): implicated via orthology, IEA based on SDHB (Hsa)
- vhl (von Hippel-Lindau tumor suppressor): implicated via orthology, IEA based on VHL (Hsa)
- vhll (von Hippel-Lindau tumor suppressor like): implicated via orthology, IEA based on VHL (Hsa)
- cdkn1bb (cyclin dependent kinase inhibitor 1Bb): implicated via orthology, IEA based on Cdkn1b (Rno)

Further genes annotated to more specific terms (8):
vegfab, sdhdb, dlst, sdhaf2, sdhc, vegfaa, slc25a11, sdhda

Identifier: DOID:0050771
Synonyms: phaeochromocytoma; pheochromocytomas
Parent terms: is a endocrine organ benign neoplasm
Child terms with annotated genes: paraganglioma (12)
